Organism: Aspergillus nidulans FGSC A4
Source: Gene Ontology annotations
Aspect: biological process
Evidence codes: IBA biological aspect of ancestor; IEA electronic annotation

Genes annotated directly (4):
- ANIA_05686 (tropomyosin tpmA): involved in, IEA
- ANIA_04706 (type II myosin): involved in, IBA; IEA
- acnA: involved in, IEA
- chsA (chitin synthase class I): involved in, IEA

GO term: mitotic actomyosin contractile ring contraction
Any actomyosin contractile ring contraction that is involved in mitotic cell cycle.
Identifier: GO:1902404
Synonyms: contractile ring contraction involved in cell cycle cytokinesis involved in mitotic cell cycle; cytokinesis, actomyosin ring contraction involved in mitotic cell cycle; mitotic actomyosin contractile ring constriction
Parent terms: is a actomyosin contractile ring contraction; is a mitotic cytokinetic process
